# Palatine tonsil_CT1_fibroblast

Organism: Homo sapiens
Source: Harmonizome dataset HuBMAP ASCT+B Augmented with RNA-seq Coexpression
Set type: cell type
Association: gene-cell type associations from curated genetic association studies
Measurement: association by various assays and literature curation

Genes (8):
ARHGEF16 CLDN4 GRB7 KRT18 KRT19 KRT7 KRT8 PKP3
